Organism: Homo sapiens
Source: ChEA3 tissue library, pancreas
Content: genes co-expressed with the factor in samples of this tissue

Co-expressed genes (300):
RC3H2, PIKFYVE, TRIM37, GABPA, OPA1, ACAP2, SMCHD1, RHOT1, FGFR1OP2, OSBPL8, PARG, CEP120, TBCEL, ANKRD13C, RNGTT, HSPA4, RLIM, CARNMT1, ZBTB11, CUL5, UHMK1, URI1, UBXN7, MOB1A, CSNK1G3,
AGTPBP1, HDAC9, RELL1, RECQL, VPS50, AGGF1, SP3, RP2, SPAST, CNOT6L, AMD1, UBR2, DNAJA2, GTF2A1, SOCS4, HAUS6, LIN54, CDC40, RAPGEF6, MRPS31P4, MIER1, RAP2A, LRRC8D, VCPIP1, ZNF510,
TRIP12, LYST, TRIM23, FYTTD1, MAN1A2, LTN1, CDYL, DCUN1D1, DDX6, TENT2, STRN, TRAPPC8, MBLAC2, UBQLN1, ZNF484, OGFRL1, OBI1, CRNKL1, SEPTIN7, INTS2, ME2, FBXO11, NCOA4, RABEP1, MTPN,
RPS6KC1, TCEA1, MINDY3, WDR43, WDR47, HBS1L, MTREX, TTC33, RMND5A, ZNF79, EPS15, PSD3, USP1, SETD3, TASOR, CEP192, WDR44, THAP12, NSFP1, ANKRD28, PPP3R1, MIOS, ZNF148, DCUN1D4, ATF2,
AL109923.1, FAM13B, DCAF17, ABHD10, ZNF227, ZNF845, USP12, MAK16, AP4E1, ZNF25, TAF4B, CCDC117, DCAF6, RBM27, HSPA9, SDE2, EXOC2, KBTBD8, PDHX, RP11-717K11.2, TAF1, NUP54, STX6, MATR3, SHOC2,
PIK3CA, FAM199X, LRRC8B, PPM1A, ARK2N, RAB30, XPO4, VRK2, BZW1P2, RNF14, CSNK1A1, RP11-474G23.1, STAG1, TMEM170B, PTP4A2, STYX, ZNF304, ZFR, FBXL4, GAPVD1, LARP4, WRN, CDC27, FAM114A2, PPP2R5C,
BCL2L13, CCSAP, TTC27, SETX, ZNF699, UBE2Q2, ZNF654, ZNF449, ATE1, CEP70, ZNF267, ARMC8, AC013264.1, USP32, HIPK3, KCTD20, OMA1, TNPO1, WAPL, RRN3, SET, GNA13, TRUB1, CNST, IPO11,
ZNF569, NOL10, DOCK10, RP11-641D5.1, DDX50, ZNF367, DOCK11, RAD17, GTF3C3, SMARCA5, LIN7C, KLHL15, PPP4R3B, STK4, CEBPZ, IPO8, MBNL1, ZNF235, DENND5B, BLTP3B, GTF2E1, VIRMA, SPOPL, JAK2, BIRC2,
SAXO6, ALKBH8, OXNAD1, ERBIN, PLCL2, MTRF1L, AZIN1, RAP1GDS1, THAP5, FBXO45, POT1, APPL1, POLR3G, ETF1, MCTP1, WDCP, ZNF81, ZXDA, GIN1, SGTB, OSBPL11, TASOR2, RP11-611O2.3, ZNF45, CUL2,
ZFP1, BRAP, USP37, ZNF75D, HMGN4, BCL2L2-PABPN1, SLF1, FBXW7, NLK, S1PR5, SENP6, TPP2, AC084219.2, VWA8, RAB8B, TBC1D31, MPHOSPH9, CDC14A, YTHDC2, PHTF2, MTM1, RIOK3, TXNDC16, SLC25A32, VAMP7,
DCLRE1A, RPL26, GDI2, ABRAXAS2, GTF3C4, XPOT, DCP2, NCOA3, PUS7, ZRANB1, GPATCH11, VMA21, CDKN1B, DYNC1LI1, MORC3, PRKD3, AKAP10, CRKL, MFN1, ZMYM4, RP11-632K20.7, RBL1, UTP15, RNF169, ZZZ3,
PPP6R3, TLK1, GFM2, TBK1, DMXL1, DGKE, DNAH14, VPS54, SNX2, TAF2, PTPN4, SENP1, SNIP1, CLEC2B, XPO1, DDX59, DCK, THRAP3, FBXO30, TOMM70, ZNF184, RAP1B, H2BC4, PRKACB, ACTR3

Transcription factor: FOXN2 (forkhead box N2)
